Disease: progressive familial intrahepatic cholestasis 4
Species: Caenorhabditis elegans
Database: Alliance of Genome Resources disease annotations
Description: A progressive familial intrahepatic cholestasis characterized by autosomal recessive inheritance that has material basis in mutation in the TJP2 gene on chromosome 9q21.
Identifier: DOID:0070224
Synonyms: PFIC4; TJP2 deficit
Parent terms: is a autosomal recessive disease; is a progressive familial intrahepatic cholestasis
Evidence codes: IEA electronic annotation

Associated genes (1):
- zoo-1 (Tight junction protein ZO-1): implicated via orthology, IEA based on TJP2 (Hsa)
